# blood vessel remodeling (GO:0001974)

Organism: Homo sapiens
Source: miEAA, GO Annotations indirect mature

microRNAs (310):
hsa-miR-6511a-5p hsa-miR-300 hsa-miR-375-3p hsa-miR-4751 hsa-miR-296-5p hsa-miR-19b-3p hsa-miR-3680-3p hsa-miR-6756-3p hsa-miR-6134 hsa-miR-6800-3p hsa-miR-4684-5p hsa-miR-548d-3p hsa-miR-92b-3p hsa-miR-4753-5p hsa-miR-130a-3p hsa-miR-7110-3p hsa-miR-5571-5p hsa-miR-27b-3p hsa-miR-181b-5p hsa-miR-637 hsa-miR-3714 hsa-miR-3140-3p hsa-miR-129-5p hsa-miR-384 hsa-miR-548ar-3p
hsa-miR-4742-5p hsa-miR-548ah-5p hsa-miR-367-3p hsa-miR-223-3p hsa-miR-892c-3p hsa-miR-302c-3p hsa-miR-5580-3p hsa-miR-221-3p hsa-miR-4774-5p hsa-miR-4708-3p hsa-miR-6893-5p hsa-miR-3064-3p hsa-miR-6509-5p hsa-miR-20a-5p hsa-miR-128-3p hsa-miR-215-5p hsa-miR-424-5p hsa-miR-5088-3p hsa-miR-548x-3p hsa-miR-134-3p hsa-miR-4633-5p hsa-miR-557 hsa-miR-6811-5p hsa-miR-4468 hsa-miR-4429
hsa-miR-142-3p hsa-miR-3133 hsa-miR-3622a-3p hsa-miR-32-5p hsa-miR-363-3p hsa-miR-1277-5p hsa-miR-3924 hsa-miR-548ah-3p hsa-miR-302f hsa-miR-493-5p hsa-miR-3927-3p hsa-miR-1910-3p hsa-miR-6831-5p hsa-miR-381-3p hsa-miR-153-3p hsa-miR-511-3p hsa-miR-532-5p hsa-miR-17-5p hsa-miR-619-3p hsa-miR-6787-3p hsa-miR-378j hsa-miR-3609 hsa-miR-6848-5p hsa-miR-98-3p hsa-miR-6800-5p
hsa-miR-23a-3p hsa-miR-944 hsa-miR-6838-5p hsa-miR-4680-5p hsa-miR-499a-3p hsa-miR-20b-5p hsa-miR-548bb-3p hsa-miR-4715-3p hsa-miR-452-5p hsa-miR-4692 hsa-miR-196a-5p hsa-miR-7114-5p hsa-miR-548aj-3p hsa-miR-490-5p hsa-miR-4313 hsa-miR-92a-3p hsa-miR-5047 hsa-miR-4716-5p hsa-miR-208b-5p hsa-let-7b-3p hsa-miR-3615 hsa-miR-940 hsa-miR-7160-5p hsa-miR-93-5p hsa-miR-6808-5p
hsa-miR-548e-3p hsa-miR-4760-5p hsa-miR-4693-5p hsa-miR-103a-3p hsa-miR-3065-5p hsa-miR-4474-3p hsa-miR-7156-3p hsa-miR-29b-1-5p hsa-miR-6839-5p hsa-miR-6773-5p hsa-miR-545-5p hsa-miR-3923 hsa-miR-4690-5p hsa-miR-550b-3p hsa-miR-6875-3p hsa-miR-30b-5p hsa-miR-4501 hsa-miR-7854-3p hsa-miR-21-5p hsa-miR-2054 hsa-miR-335-3p hsa-miR-576-5p hsa-miR-4761-5p hsa-miR-6749-3p hsa-miR-124-3p
hsa-miR-19a-3p hsa-miR-133a-3p hsa-miR-4446-5p hsa-miR-200c-3p hsa-miR-545-3p hsa-miR-5004-5p hsa-miR-6724-5p hsa-miR-107 hsa-miR-4488 hsa-miR-548am-3p hsa-miR-6765-3p hsa-miR-548z hsa-miR-4318 hsa-miR-450b-5p hsa-miR-320b hsa-miR-2467-3p hsa-miR-125a-5p hsa-miR-1304-5p hsa-miR-4533 hsa-miR-192-5p hsa-miR-302b-5p hsa-miR-770-5p hsa-miR-4263 hsa-miR-6817-3p hsa-miR-7-5p
hsa-let-7b-5p hsa-miR-561-3p hsa-miR-6736-3p hsa-miR-369-3p hsa-miR-1203 hsa-miR-297 hsa-miR-23b-3p hsa-miR-4282 hsa-miR-4676-3p hsa-miR-135a-5p hsa-miR-4748 hsa-let-7c-5p hsa-miR-577 hsa-miR-125b-1-3p hsa-miR-203a-3p hsa-miR-5583-3p hsa-miR-892a hsa-miR-190a-3p hsa-miR-4326 hsa-miR-140-3p hsa-miR-181c-5p hsa-miR-196b-5p hsa-miR-5787 hsa-miR-6867-5p hsa-miR-8061
hsa-miR-5706 hsa-miR-103a-2-5p hsa-miR-25-3p hsa-miR-6877-5p hsa-miR-186-5p hsa-miR-194-5p hsa-miR-101-3p hsa-miR-5692b hsa-miR-4743-5p hsa-miR-4505 hsa-miR-3622b-3p hsa-miR-516b-5p hsa-let-7a-3p hsa-miR-9-3p hsa-miR-335-5p hsa-miR-374b-5p hsa-miR-5688 hsa-miR-6890-3p hsa-miR-1468-3p hsa-miR-208a-5p hsa-miR-6833-3p hsa-miR-6077 hsa-miR-122-5p hsa-miR-223-5p hsa-miR-548a-3p
hsa-miR-6814-5p hsa-miR-548aq-3p hsa-miR-1224-5p hsa-miR-4464 hsa-miR-548ae-3p hsa-miR-181d-5p hsa-miR-3943 hsa-miR-218-5p hsa-miR-4782-5p hsa-miR-26b-5p hsa-miR-567 hsa-miR-543 hsa-miR-1304-3p hsa-miR-507 hsa-miR-4517 hsa-miR-4310 hsa-miR-32-3p hsa-miR-128-1-5p hsa-miR-135b-5p hsa-miR-7-1-3p hsa-miR-15b-5p hsa-miR-100-3p hsa-miR-106b-5p hsa-miR-495-3p hsa-miR-4768-5p
hsa-miR-4799-5p hsa-miR-5582-3p hsa-miR-5011-5p hsa-miR-4772-3p hsa-miR-744-3p hsa-miR-548c-3p hsa-miR-1257 hsa-miR-618 hsa-miR-2681-5p hsa-miR-320d hsa-miR-3685 hsa-miR-4659b-3p hsa-miR-193b-5p hsa-miR-5692c hsa-miR-4451 hsa-miR-1301-3p hsa-miR-93-3p hsa-miR-6815-3p hsa-miR-4668-5p hsa-miR-155-5p hsa-miR-329-5p hsa-miR-302d-5p hsa-miR-5585-3p hsa-miR-128-2-5p hsa-miR-18a-5p
hsa-miR-181a-5p hsa-miR-6881-3p hsa-miR-6802-5p hsa-miR-6846-5p hsa-miR-548p hsa-miR-1225-3p hsa-miR-214-5p hsa-miR-27a-3p hsa-miR-126-3p hsa-miR-1237-5p hsa-miR-5087 hsa-miR-7-2-3p hsa-miR-4659a-3p hsa-let-7f-1-3p hsa-miR-6811-3p hsa-miR-15a-5p hsa-miR-5579-5p hsa-miR-30c-5p hsa-miR-24-3p hsa-miR-320c hsa-miR-6873-3p hsa-miR-548ac hsa-miR-548f-3p hsa-miR-4697-5p hsa-miR-374a-5p
hsa-miR-4731-5p hsa-miR-7844-5p hsa-miR-490-3p hsa-miR-519d-3p hsa-miR-574-5p hsa-miR-320a-3p hsa-miR-6511b-5p hsa-miR-9-5p hsa-miR-153-5p hsa-miR-3529-3p hsa-miR-345-3p hsa-miR-4666a-3p hsa-miR-548h-3p hsa-miR-1299 hsa-miR-141-3p hsa-miR-195-5p hsa-miR-361-3p hsa-miR-3127-3p hsa-miR-148b-3p hsa-miR-6514-3p hsa-miR-6516-5p hsa-miR-942-5p hsa-miR-4539 hsa-miR-6809-5p hsa-miR-4514
hsa-miR-100-5p hsa-miR-6125 hsa-miR-4712-5p hsa-miR-16-5p hsa-miR-214-3p hsa-miR-548j-3p hsa-miR-7157-5p hsa-miR-6780a-3p hsa-miR-548az-3p hsa-miR-497-5p
